microRNA set: sensory perception of temperature stimulus (GO:0050951)
Species: Mus musculus
Database: miEAA, GO Annotations indirect mature

microRNAs (5):
mmu-miR-1903 mmu-miR-5101 mmu-miR-223-3p mmu-miR-155-5p mmu-miR-1199-5p
